Organism: Rattus norvegicus
Source: Rat Genome Database disease ontology annotations
Evidence codes: ISO sequence orthology

Genes annotated directly (1):
- Pex5 (peroxisomal biogenesis factor 5): ISO from OMIM; ISO from ClinVar PMID:18712838

Disease: peroxisome biogenesis disorder 2A
A Zellweger syndrome that has material basis in homozygous mutation in the PEX5 gene on chromosome 12p13.
Identifier: DOID:0080477
Synonyms: PBD2A; peroxisome biogenesis disorder 2A (Zellweger)
Parent terms: is a peroxisomal biogenesis disorder; is a Zellweger syndrome
